Organism: Homo sapiens
Source: GeneSigDB
Tissue: Breast
Study organism: Human
Platform: Agilent_HumanGenome
Source paper: PMID 19584277, Table21

Genes (28):
BRAF, BRCA2, CLDN1, CLDN12, CLDN4, CLDN7, COL13A1, CXCL8, EGFR, ERBB2, GJA1, GJB2, HRAS, IL11, IL1A, IL1B, IL6, KRT13, KRT14, KRT15, KRT16, KRT17, KRT18, KRT19, KRT23,
KRT8, MYC, PTEN

Signature: Breast_Marella09_30genes
Table 2. Selected down-regulated genes in MCF10CA1a coding for functionally relevant proteins
